enzyme activator activity
Canis lupus familiaris, Gene Ontology annotations

A molecular function regulator that increases a catalytic activity.

Identifier: GO:0008047
Parent terms: is a enzyme regulator activity; is a molecular function activator activity
Child terms with annotated genes: GTPase activator activity (220); acetyltransferase activator activity (4); cyclase activator activity (8); superoxide-generating NADPH oxidase activator activity (8); peptidase activator activity (38); kinase activator activity (99); phosphatase activator activity (17); DNA polymerase processivity factor activity (3); ornithine decarboxylase activator activity (2); phosphatidylcholine-sterol O-acyltransferase activator activity (5); lipase activator activity (17); ubiquitin-protein transferase activator activity (12); recombinase activator activity (1); tRNA methyltransferase activator activity (1); guanyl nucleotide exchange factor activator activity (5); nuclease activator activity (2)
Aspect: molecular function
Further genes annotated only to more specific terms: 428
Evidence codes: IBA biological aspect of ancestor; IEA electronic annotation

Genes annotated directly (5):
- CLPSL2 (colipase like 2): enables, IEA; IBA
- MID1IP1 (MID1 interacting protein 1): enables, IBA; IEA
- WRNIP1 (WRN helicase interacting protein 1): enables, IBA; IEA
- CLPS (colipase): enables, IEA; IBA
- DNMT3L (DNA methyltransferase 3 like): enables, IBA; IEA

Genes annotated directly: enables, IEA (40):
A0A8I3N9D9 A0A8I3Q1S3 ABL1 ALOX5AP APOC2 ARL1 BCAS3 CFLAR CHN2 COQ8A COQ9 COX17 CTSA DAD1 DCP1A DCP1B DPM2 FNIP1 GM2A GPR158 KRTCAP2 LTC4S MDM4 MGST2 MLH1
MSH2 NANOS1 NANOS2 NANOS3 NCOR2 PARP1 POLR2A POR PRKCD PRKCE SDHAF4 SFRP2 SLX4 SNCA WDR4

Genes annotated directly: enables, IBA (5):
- ACBD6 (acyl-CoA binding domain containing 6)
- CASP3 (caspase 3)
- RAMAC (RNA guanine-7 methyltransferase activating subunit)
- SSBP1 (single stranded DNA binding protein 1)
- UTP14A (UTP14A small subunit processome component)
